A204
Homo sapiens, Harmonizome dataset CCLE Cell Line Gene Mutation Profiles

Set type: cell line
Association: gene-cell line associations by mutation of gene in cell line
Measurement: gene mutation by hybrid capture sequencing

Genes (81):
- AAK1 (AP2 associated kinase 1)
- ABCA3 (ATP binding cassette subfamily A member 3)
- ACACA (acetyl-CoA carboxylase alpha)
- ADAM28 (ADAM metallopeptidase domain 28)
- ADAM29 (ADAM metallopeptidase domain 29)
- AKAP12 (A-kinase anchoring protein 12)
- BCL3 (BCL3 transcription coactivator)
- BCR (BCR activator of RhoGEF and GTPase)
- BMP4 (bone morphogenetic protein 4)
- CEP43 (centrosomal protein 43)
- CHD1 (chromodomain helicase DNA binding protein 1)
- CLTCL1 (clathrin heavy chain like 1)
- COQ8A (coenzyme Q8A)
- CXCL12 (C-X-C motif chemokine ligand 12)
- DACH1 (dachshund family transcription factor 1)
- EDN1 (endothelin 1)
- EPHA6 (EPH receptor A6)
- ERCC3 (ERCC excision repair 3, TFIIH core complex helicase subunit)
- ETV1 (ETS variant transcription factor 1)
- FGFR3 (fibroblast growth factor receptor 3)
- FLT4 (fms related receptor tyrosine kinase 4)
- FN1 (fibronectin 1)
- GPHN (gephyrin)
- GRIA3 (glutamate ionotropic receptor AMPA type subunit 3)
- GUCY2C (guanylate cyclase 2C)
- HERC2 (HECT and RLD domain containing E3 ubiquitin protein ligase 2)
- HIF1A (hypoxia inducible factor 1 subunit alpha)
- HIP1 (huntingtin interacting protein 1)
- HNF1A (HNF1 homeobox A)
- ILK (integrin linked kinase)
- ISG15 (ISG15 ubiquitin like modifier)
- ITPR1 (inositol 1,4,5-trisphosphate receptor type 1)
- ITPR2 (inositol 1,4,5-trisphosphate receptor type 2)
- KLK7 (kallikrein related peptidase 7)
- LRP2 (LDL receptor related protein 2)
- MAF (MAF bZIP transcription factor)
- MAML2 (mastermind like transcriptional coactivator 2)
- MAML3 (mastermind like transcriptional coactivator 3)
- MAP3K1 (mitogen-activated protein kinase kinase kinase 1)
- MAP3K14 (mitogen-activated protein kinase kinase kinase 14)
- MAPK7 (mitogen-activated protein kinase 7)
- MAPK9 (mitogen-activated protein kinase 9)
- MYLK (myosin light chain kinase)
- NCAM1 (neural cell adhesion molecule 1)
- NCOA3 (nuclear receptor coactivator 3)
- NEK3 (NIMA related kinase 3)
- NF1 (neurofibromin 1)
- NFIA (nuclear factor I A)
- NPR1 (natriuretic peptide receptor 1)
- NR1H2 (nuclear receptor subfamily 1 group H member 2)
- NR3C1 (nuclear receptor subfamily 3 group C member 1)
- NSD3 (nuclear receptor binding SET domain protein 3)
- PAX3 (paired box 3)
- PAX5 (paired box 5)
- PDE4DIP (phosphodiesterase 4D interacting protein)
- PIK3C2G (phosphatidylinositol-4-phosphate 3-kinase catalytic subunit type 2 gamma)
- PMS1 (PMS1 homolog 1, mismatch repair system component)
- PRKDC (protein kinase, DNA-activated, catalytic subunit)
- RASGRF1 (Ras protein specific guanine nucleotide releasing factor 1)
- RBL2 (RB transcriptional corepressor like 2)
- SDHD (succinate dehydrogenase complex subunit D)
- SEPTIN9 (septin 9)
- SMARCB1 (SWI/SNF related BAF chromatin remodeling complex subunit B1)
- STK25 (serine/threonine kinase 25)
- STK31 (serine/threonine kinase 31)
- STK38L (serine/threonine kinase 38 like)
- TAF1L (TATA-box binding protein associated factor 1 like)
- TGFB3 (transforming growth factor beta 3)
- TLK1 (tousled like kinase 1)
- TMEM123 (transmembrane protein 123)
- TNFRSF10B (TNF receptor superfamily member 10b)
- TP63 (tumor protein p63)
- TPO (thyroid peroxidase)
- TRPM6 (transient receptor potential cation channel subfamily M member 6)
- TRPS1 (transcriptional repressor GATA binding 1)
- TRRAP (transformation/transcription domain associated protein)
- TSSK3 (testis specific serine kinase 3)
- TTN (titin)
- UBR5 (ubiquitin protein ligase E3 component n-recognin 5)
- VEGFC (vascular endothelial growth factor C)
- WIF1 (Wnt inhibitory factor 1)
